Organism: Macaca mulatta
Source: Gene Ontology annotations
Aspect: biological process
Evidence codes: IBA biological aspect of ancestor; IEA electronic annotation; ISS sequence or structural similarity

Genes annotated directly (6):
- F6Y253: involved in, IBA
- TFEB (transcription factor EB): involved in, IEA; IBA
- IFNG (interferon gamma): involved in, IEA; ISS
- NPRL3 (NPR3 like, GATOR1 complex subunit): involved in, IBA
- LRRK2 (leucine rich repeat kinase 2): involved in, IEA; IBA
- YWHAH (tyrosine 3-monooxygenase/tryptophan 5-monooxygenase activation protein eta): involved in, IBA

Genes annotated directly: involved in, IEA (49):
- TRIM23 (tripartite motif containing 23)
- UBR4 (ubiquitin protein ligase E3 component n-recognin 4)
- ATG13
- BECN1 (beclin 1)
- TRIM65 (tripartite motif containing 65)
- DCN (decorin)
- F6W2A6
- KAT5 (lysine acetyltransferase 5)
- MID2 (midline 2)
- RB1CC1 (RB1 inducible coiled-coil 1)
- ULK1
- AMBRA1
- RAB37 (RAB37, member RAS oncogene family)
- PIM2 (Pim-2 proto-oncogene, serine/threonine kinase)
- ATG101
- TRIM8 (tripartite motif containing 8)
- ATG16L1
- DAPK1 (death associated protein kinase 1)
- PIK3C2A (phosphatidylinositol-4-phosphate 3-kinase catalytic subunit type 2 alpha)
- MTDH (metadherin)
- SQSTM1 (sequestosome 1)
- FLCN (folliculin)
- DEPTOR (DEP domain containing MTOR interacting protein)
- OPTN (optineurin)
- SLC35D3 (solute carrier family 35 member D3)
- ZC3H12A (zinc finger CCCH-type containing 12A)
- ATG2A
- UFL1 (UFM1 specific ligase 1)
- CDK16 (cyclin dependent kinase 16)
- FOXO1 (forkhead box O1)
- SH3GLB1 (SH3 domain containing GRB2 like, endophilin B1)
- STK11 (serine/threonine kinase 11)
- NOD1 (nucleotide binding oligomerization domain containing 1)
- TICAM1 (TIR domain containing adaptor molecule 1)
- HMGB1 (high mobility group box 1)
- SH3BP4 (SH3 domain binding protein 4)
- USP20 (ubiquitin specific peptidase 20)
- TPCN1 (two pore segment channel 1)
- PRKD1 (protein kinase D1)
- GSK3B (glycogen synthase kinase 3 beta)
- TBK1 (TANK binding kinase 1)
- SETD2 (SET domain containing 2, histone lysine methyltransferase)
- IRGQ (immunity related GTPase Q)
- ROCK1 (Rho associated coiled-coil containing protein kinase 1)
- PLK2 (polo like kinase 2)
- MEFV (MEFV innate immunity regulator, pyrin)
- CCNY (cyclin Y)
- FOXO3 (forkhead box O3)
- TP53INP1 (tumor protein p53 inducible nuclear protein 1)

Genes annotated directly: involved in, IBA; IEA (9):
- PLEKHF1 (pleckstrin homology and FYVE domain containing 1)
- RNF152 (ring finger protein 152)
- PRKAA2 (protein kinase AMP-activated catalytic subunit alpha 2)
- TRIM32 (tripartite motif containing 32)
- PRKAA1 (protein kinase AMP-activated catalytic subunit alpha 1)
- SVIP (small VCP interacting protein)
- TRIM22 (tripartite motif containing 22)
- TRIM21 (tripartite motif containing 21)
- TMEM59 (transmembrane protein 59)

Further genes annotated to more specific terms (61):
ADRB2 ATM ATP5IF1 BAG3 C9orf72 CALCOCO2 CAMKK2 CDK5RAP3 CERS1 CHEK2 DDRGK1 DELE1 EIF2AK1 FBXO7 FYCO1 GNAI3 HDAC6 HK2 HSPB8 HTT HUWE1 IL4 LACRT LRSAM1 MAP3K7
MOAP1 MUL1 PINK1 PIP4K2A PIP4K2B PIP4K2C PLK3 PRKN RAB3GAP1 RAB3GAP2 RALB RNF31 RUFY4 SESN1 SESN2 SESN3 SIRT1 SLC25A4 SMCR8 SNX18 SNX30 SNX4 SNX7 STING1 TOM1
TOMM7 TRIM13 TSC2 UBE2A USP33 VPS13D WAC WDR24 WDR45 WIPI1 ZDHHC19

GO term: positive regulation of autophagy
Any process that activates, maintains or increases the rate of autophagy. Autophagy is the process in which cells digest parts of their own cytoplasm.
Identifier: GO:0010508
Parent terms: is a positive regulation of catabolic process; is a regulation of autophagy
Regulates: positively regulates autophagy
Child terms with annotated genes: positive regulation of macroautophagy (67); positive regulation of autophagy of mitochondrion (18); positive regulation of chaperone-mediated autophagy (1)
